microRNA set: regulation of cellular response to stress (GO:0080135)
Species: Mus musculus
Database: miEAA, GO Annotations indirect mature

microRNAs (12):
mmu-miR-15a-5p, mmu-miR-466i-5p, mmu-miR-181a-5p, mmu-miR-466k, mmu-miR-339-3p, mmu-miR-340-5p, mmu-miR-7b-5p, mmu-miR-466l-5p, mmu-miR-425-5p, mmu-miR-26a-5p, mmu-miR-466d-5p, mmu-miR-136-5p
